Set: Megakaryocytic Hyperplasia
Species: Homo sapiens
Database: Harmonizome dataset DisGeNET Gene-Disease Associations
Link: https://www.disgenet.org/browser/0/1/0/C0025167
Set type: disease
Association: gene-disease associations curated from genetic association studies
Measurement: genetic association by data aggregation from genome-wide association and other genetic association studies

Genes (7):
CALR, CXCL12, CXCL8, CXCR4, JAK2, MPL, PAEP
